# TG(22:2(13Z,16Z)/24:1(15Z)/22:2(13Z,16Z))

Organism: Homo sapiens
Source: Harmonizome dataset HMDB Metabolites of Enzymes
Set type: metabolite
Association: protein-metabolite associations by manual literature curation
Measurement: association by literature curation

Genes (34):
APOA5, LIPG, MOGAT2, MTTP, MGLL, PNLIPRP1, CETP, DGAT1, PNPLA3, PNPLA4, APOA4, CPT1B, LIPF, APOC3, MOGAT3, PNLIP, APOA1, LIPC, LIPE, LPL, DGAT2, SLC27A1, CPT1A, CD36, APOE,
P4HB, MOGAT1, PNLIPRP2, CES1, CPT2, LIPA, APOB, CEL, PLB1

Link: http://www.hmdb.ca/metabolites/HMDB54481
